# decreased cell wall beta-glucan level

Organism: Schizosaccharomyces pombe
Source: PomBase single-locus phenotype annotations

A cell phenotype observed in the vegetative growth phase of the life cycle in which the amount of beta-D-glucan measured in the cell wall is lower than normal.

Genes whose perturbation gives this phenotype (10):
- bch1 (ChAPs family protein): bch1delta (deletion, Other) PMID:27974503
- bgs4 (cell wall and secondary septum 1,6 branched 1,3-beta-glucan synthase catalytic subunit Bgs4): bgs4+ (wild_type, Knockdown, Substance quantification) PMID:24165938; cwg1-1 (unknown, Not assayed or wild type, Enzyme assay data) PMID:1828464; sph1-1 (unknown, Not assayed or wild type, Substance quantification) PMID:2127797
- cdc42 (Rho family GTPase Cdc42): cdc42-L160S (amino_acid_mutation, Not assayed or wild type, Enzyme assay data) PMID:23060961
- cfr1 (CHS5-like protein Cfr1): cfr1delta (deletion, Other) PMID:27974503
- clc1 (clathrin light chain Clc1): clc1delta (deletion, Enzyme assay data) PMID:23977061; clc1+ (wild_type, Knockdown, Enzyme assay data) PMID:23977061
- cwg2 (geranylgeranyltransferase type 1 beta subunit Cwg2): cwg2-1 (amino_acid_mutation, Not assayed or wild type, Enzyme assay data) PMID:1828464
- pck1 (protein kinase C (PKC)-like Pck1): pck1::ura4+ (disruption, Not assayed or wild type, Substance quantification) PMID:10504305
- pkd2 (plasma membrane TRP-like calcium ion channel Pkd2): pkd2+ (wild_type, Overexpression, microscopy) PMID:15537393; pkd2+ (wild_type, Knockdown, microscopy) PMID:15537393
- rga2 (putative Rho-type GTPase-activating protein Rga2): rga2+ (wild_type, Overexpression, Substance quantification) PMID:18793338
- rho1 (Rho family GTPase Rho1): rho1-F40Y (amino_acid_mutation, Overexpression, Substance quantification) PMID:9372443; rho1-596 (amino_acid_mutation, Not assayed or wild type, Substance quantification) PMID:23934882

Further genes annotated to more specific terms (4):
- bgs3 (cell wall 1,3-beta-glucan synthase catalytic subunit Bgs3)
- gas1 (1,3-beta-glucanosyltransferase Gas1)
- gas2 (1,3-beta-glucanosyltransferase Gas2)
- ghs2 (glucosidase)

Identifier: FYPO:0001082
Synonyms: decreased cell wall beta-D-glucan level; decreased cell wall beta-glucan level during vegetative growth; reduced cell wall beta-glucan level
Parent terms: is a decreased cell wall polysaccharide level
Child terms with annotated genes: decreased cell wall (1->6)-beta-D-glucan level (4)
